Gene list: organelle inner membrane
Species: Homo sapiens
Database: Harmonizome dataset COMPARTMENTS Text-mining Protein Localization Evidence Scores
Description: The inner, i.e. lumen-facing, lipid bilayer of an organelle envelope; usually highly selective to most ions and metabolites. (Gene Ontology, GO_0019866)
Set type: cellular component
Association: protein-cellular component associations from automated text-mining of biomedical literature
Measurement: association by text-mining

Genes (656):
EMP2, VIM, STAR, ADSS2, HPRT1, IMPDH1, TIMM23, EMD, UCP2, SOD2, NT5E, LBR, NDUFA1, CS, PNP, UCP1, DECR1, UCP3, TIMM44, ADK, IMPDH2, UQCRFS1, LEMD3, SDHC, APRT,
CAT, SDHD, TIMM22, ATIC, GMPR2, AFG3L2, AMPD3, LMNA, SDHB, IMMT, PPAT, ADA, NT5C2, TIMM50, DNAH8, TIMM17A, OPA1, PPIF, AMPD1, DHODH, SURF1, SDHA, GMPS, BAX, DNAJC19,
GPX1, PAM16, MDH2, MDH1, SUN1, GPX4, MGAM, GPX5, IMPA1, ADSL, COQ2, SUMF2, PHB1, CASP3, LMNB1, PYGM, PYGB, PYGL, TIMM10, SPPL2C, GLS, SPG7, FECH, OGDH, GLS2,
IMMP2L, FDX1, ACO2, IDH2, NDUFA5, POMC, INS, SLC25A27, DHFR, ATP5PO, ETFDH, NDUFA13, SCO2, UQCRB, SLC7A11, TSPO, TAFAZZIN, MTCH2, ITPA, PHB2, BANF1, HSD3B1, PARL, SLC25A31, TIMM8A,
PDSS2, TIMM13, MICU1, NNT, BRAP, AMPD2, TKFC, TFAM, CPT2, FXN, BCS1L, NDUFS4, SLC25A20, TIMM9, AIFM1, COX10, PISD, IPO7, IMMP1L, UQCRC2, COX4I1, SIM1, CRYZ, OMA1, SYNE1,
CHCHD3, COX5A, SCO1, IPO13, TTC19, IDH1, LETM1, HCCS, RHBDL1, ABCB10, GPD2, GMPR, HSPA4, DBI, HK1, BCL2L1, MFN2, TM7SF2, HIF1A, PRODH, GAPDH, ROMO1, SDHAF1, COX11, NDUFB6,
PFKM, GOT2, GOT1, GART, COX17, YME1L1, BDH1, ATP5IF1, NDUFS7, MFN1, PPARG, BCL2, UQCRQ, CASP9, SLC25A37, XDH, DDX21, AQP8, GDA, COQ9, NME4, COX6C, COX5B, NDUFS3, PPOX,
NDUFS6, LMNB2, SLC25A6, UQCR10, CHCHD4, CDSN, SLC25A23, SLC25A14, MPV17, COQ4, SLC25A24, TOMM20, TOMM40, ALB, NDUFA9, RNF123, PRDX5, NDUFS1, NRM, TNF, AK1, PLA2G1B, NDUFV1, TYMS, NDUFS2,
SLC25A22, MXD3, BOLA3, VDAC1, CRAT, KCNMA1, COX15, NDUFS8, XPNPEP1, CYC1, ATP12A, AKAP8L, ATP4A, TP53, UQCRC1, DUSP18, SLC25A11, CHDH, MCU, COXFA4, BDH2, GSR, NQO1, SLC25A25, HSPD1,
PLEKHF1, CYP11A1, NT5C1A, GFER, NOS3, APOOL, AKT1, AHCY, NDUFA8, POLG, PGM2L1, NDUFV2, LYRM7, IGF2BP2, HMOX1, TMEM132D, CD248, PLSCR3, ERBIN, AARS2, DNAJC15, COQ3, COX18, NRF1, SLC25A10,
PC, MAN1C1, ACADVL, ANXA5, PGLS, SLC8B1, NME3, ATP5PB, TMEM70, DCAF12, COX20, MAOB, ABCB8, SLC25A1, YARS2, TMEM126A, COQ6, ENDOG, ALPG, ALPL, ALPP, SAMM50, G6PD, CASP8, NOX4,
FGF21, DUOX2, NUBPL, PARP1, TEAD2, PRPS2, GSTA4, DGUOK, GSTA1, RMND1, TIMM17B, APOO, CYP24A1, FCF1, GCG, SCCPDH, MRS2, STARD4, PRPS1, PKLR, CYP2B6, CYP11B2, PKM, RARS2, MT-ATP8,
COQ7, STOML2, DCK, TENT4A, SLC25A15, NME2, CBS, GSTA3, OSGEPL1, DCDC1, DNAJC24, GSTA2, NFU1, PFAS, PUS1, PPARGC1A, COX7A1, TXN, SDHAF2, PRKN, NUP153, COX6B2, SLC25A43, CLEC3A, GZMK,
PLA2G6, CYB5A, LIPE, ANKLE1, SLC25A19, FES, PINK1, CLEC2B, SFXN4, MCUR1, NDUFAF6, MIPEP, DNM1L, CLEC10A, COX4I2, FH, ABCC8, BCL2L11, SIRT1, STARD6, CALM2, CALM3, CALM1, USP16, SIRT3,
SUOX, RDH14, ATP4B, COA6, ANKLE2, FASTKD3, HTRA2, SLC29A2, PPIG, IDH3B, NDUFAF5, FASTKD1, PURG, MB, IGF2, COX8C, ACOT12, PIP5KL1, MICOS10, RNF13, DNTT, RBKS, HK2, RTN4IP1, COA5,
CREB1, DIABLO, TMEM65, ISCU, HAX1, CDS1, COA7, KNG1, KLRC3, TRMU, UQCR11, MRPS22, TIMM23B, ATAD3A, CHCHD10, SLC25A13, RBM41, MRPL53, CTPS1, PGS1, TIMMDC1, DUOX1, NDUFA11, PAPSS1, TMEM14C,
STARD3, PGK1, PIP5K1B, CFD, MMD, CHCHD6, PYCR1, ELANE, TK2, LETMD1, COX16, JUN, SSBP1, NR0B1, NR5A1, PIP5K1A, F2, FOXRED1, ADCK2, NT5C3A, FASTKD2, KCNB1, COQ8B, MRPL47, NDUFAF2,
DPY19L3, ABCB6, MIXL1, CD4, CP, COX6A1, VARS1, FTH1, NADK2, DNAJC11, SCP2, PPARA, HTT, COA3, ACHE, SLC25A3, CABS1, SLC25A41, CKM, TPR, MTHFD2L, NDUFAF1, NPTX2, BCHE, NDUFB1,
ASS1, CASP6, SLC27A1, UQCC3, DHX9, TXN2, DMRTA1, NUP35, NMT1, ATAD3B, TPMT, KSR1, LDHA, FTL, RGMB, CYP2E1, GRM4, HRAS, CKMT2, AGK, RYR1, CDS2, GUCY2C, DNASE1, CYP27B1,
GTPBP6, KLHL27, NADK, ESR1, SLC29A1, NPR1, GYPC, TOR1AIP1, NOS2, SORD, GNRH1, PTGS2, PYM1, NDUFB8, AAAS, BCO2, LEP, TAS1R1, SMUG1, IGLL5, STC1, HSD3B2, SLC2A1, SLC25A12, CASP2,
SLC25A47, COX19, GDF5, MTFR1, NDUFS5, OXA1L, UNC50, RDH13, SERINC2, NDUFB10, SERINC1, HMOX2, OLFML3, LRRK2, DNLZ, GCLC, EDDM3B, CDKN1A, LAP3, OTC, SLC25A42, LONP1, SFXN1, GRK6, AKR1B1,
AIFM2, LMO7, CSN1S1, HADH, ACP3, NDUFAF3, AOX1, SLC25A40, YARS1, ABCB7, KCNJ11, NOC2L, SLC25A21, SLC7A14, ATP11A, ADRB3, GCLM, CAST, GNAT3, SUCLA2, SARDH, TYMP, HM13, MTOR, KCNA5,
APP, HSP90AA1, HIBCH, SLC25A30, EN1, A4GALT, TNNT2, TNNI3, TNFSF13B, FBXW10, KPNA4, TRIM27, ATP1B4, PRR14, DHCR7, NDC1, SUN5, NUP155, ATL3, NUP107, TRMT1, CDK1, ARL6IP4, ZMPSTE24, PUS3,
DPY19L2, ALOX5AP, RNF43, TMEM43, DPF2, VRK2, ADAT2, LEFTY1, SRPK2, SUGP1, SMAD2, PRKCA, NUP160, PRKCD, NAT10, COIL, NONO, DES, PPM1A, LEFTY2, NUP214, EBNA1BP2, LRRC7, ULBP1, SGCA,
EFTUD2, TMPO, NUMA1, SGK3, KPNB1, RCE1, UGT2B7, DTNB, RPS6KB2, FOXH1, YEATS4, PAX7, CBX5, NUP93, PIAS2, CAV2, AKAP8, CD38, ICMT, PCYT1A, TBX3, STT3A, UBE2G1, STAG3, HADHB,
SRPK1, HBEGF, PIAS3, MICB, MYF5, LRPPRC, HDAC3, SRSF1, HDLBP, TRIM24, SMAD3, ACKR1, SLC25A33, BLVRA, DDB2, PTEN, EGFR, MIR210, HPD, COQ8A, GFAP, MRTFA, HACD3, IGLV2-8, PIF1,
UMPS, IGF2BP1, CPOX, OAT, IL6, ADO
